Organism: Bos taurus
Source: Gene Ontology annotations
Aspect: biological process
Evidence codes: IBA biological aspect of ancestor; IEA electronic annotation

Genes annotated directly (2):
- GSPT2 (G1 to S phase transition 2): involved in, IBA
- GSPT1 (G1 to S phase transition 1): involved in, IBA; IEA

Genes annotated directly: involved in, IEA (5):
MTRFR, ETF1, MRPL58, MTRF1, MTRF1L

Further genes annotated to more specific terms (1):
- MRRF (mitochondrial ribosome recycling factor)

GO term: translational termination
The process resulting in the release of a polypeptide chain from the ribosome, usually in response to a termination codon (UAA, UAG, or UGA in the universal genetic code).
Identifier: GO:0006415
Synonyms: translation termination; translational complex disassembly
Parent terms: is a protein-containing complex disassembly; part of translation
Child terms with annotated genes: cytoplasmic translational termination (1); mitochondrial translational termination (4)
